Organism: Mus musculus
Source: miEAA, miRTarBase mature

microRNAs (1):
- mmu-miR-15a-5p

microRNA set: Ufc1
